Disease: Dermatitis, Contact
Species: Homo sapiens
Database: Comparative Toxicogenomics Database
Identifier: MESH:D003877

Marker or mechanism genes (70):
- AHR (aryl hydrocarbon receptor): PMID 25724174
- AKR1B10 (aldo-keto reductase family 1 member B10): PMID 25724174
- AKR1C2 (aldo-keto reductase family 1 member C2): PMID 25724174
- BCL2 (BCL2 apoptosis regulator): PMID 25724174
- CASP8 (caspase 8): PMID 25724174
- CCL27 (C-C motif chemokine ligand 27): PMID 25724174
- CCN2 (cellular communication network factor 2): PMID 25724174
- CCR1 (C-C motif chemokine receptor 1): PMID 25724174
- CD44 (CD44 molecule (IN blood group)): PMID 25724174
- CD86 (CD86 molecule): PMID 25724174
- CLDN1 (claudin 1): PMID 23136956
- CRHR1 (corticotropin releasing hormone receptor 1): PMID 12631246
- CTSS (cathepsin S): PMID 25724174
- CXCL14 (C-X-C motif chemokine ligand 14): PMID 25724174
- CXCR3 (C-X-C motif chemokine receptor 3): PMID 25724174
- CYP1A1 (cytochrome P450 family 1 subfamily A member 1): PMID 25724174
- CYP1B1 (cytochrome P450 family 1 subfamily B member 1): PMID 25724174
- DDIT3 (DNA damage inducible transcript 3): PMID 25724174
- DEFB1 (defensin beta 1): PMID 25724174
- DUSP1 (dual specificity phosphatase 1): PMID 25724174
- FABP4 (fatty acid binding protein 4): PMID 25724174
- FLG (filaggrin): PMID 25724174
- FTH1 (ferritin heavy chain 1): PMID 25724174
- G6PD (glucose-6-phosphate dehydrogenase): PMID 25724174
- GCLC (glutamate-cysteine ligase catalytic subunit): PMID 25724174
- GLB1 (galactosidase beta 1): PMID 25724174
- GSR (glutathione-disulfide reductase): PMID 25724174
- GSS (glutathione synthetase): PMID 25724174
- GSTP1 (glutathione S-transferase pi 1): PMID 25724174
- HDAC4 (histone deacetylase 4): PMID 25724174
- HLA-DMA (major histocompatibility complex, class II, DM alpha): PMID 18348411
- HMOX1 (heme oxygenase 1): PMID 25724174
- HSP90AA1 (heat shock protein 90 alpha family class A member 1): PMID 25724174
- HSPB1 (heat shock protein family B (small) member 1): PMID 25724174
- IGFBP2 (insulin like growth factor binding protein 2): PMID 25724174
- IGFBP6 (insulin like growth factor binding protein 6): PMID 25724174
- IL18 (interleukin 18): PMID 25724174
- ING1 (inhibitor of growth family member 1): PMID 25724174
- KIF2C (kinesin family member 2C): PMID 25724174
- KRT10 (keratin 10): PMID 25724174
- KRT2 (keratin 2): PMID 25724174
- KRT4 (keratin 4): PMID 25724174
- LCN2 (lipocalin 2): PMID 25724174
- MLANA (melan-A): PMID 25724174
- MMP10 (matrix metallopeptidase 10): PMID 25724174
- MMP8 (matrix metallopeptidase 8): PMID 25724174
- NQO1 (NAD(P)H quinone dehydrogenase 1): PMID 25724174
- NQO2 (N-ribosyldihydronicotinamide:quinone dehydrogenase 2): PMID 25724174
- NRG1 (neuregulin 1): PMID 25724174
- OSM (oncostatin M): PMID 25724174
- PI3 (peptidase inhibitor 3): PMID 25724174
- PIR (pirin): PMID 25724174
- PRDX6 (peroxiredoxin 6): PMID 25724174
- PSMD12 (proteasome 26S subunit, non-ATPase 12): PMID 25724174
- S100A8 (S100 calcium binding protein A8): PMID 25724174
- SAA1 (serum amyloid A1): PMID 15944321
- SERPINB3 (serpin family B member 3): PMID 25724174
- SERPINB4 (serpin family B member 4): PMID 25724174
- SLC7A11 (solute carrier family 7 member 11): PMID 25724174
- SOD1 (superoxide dismutase 1): PMID 25724174
- STOML2 (stomatin like 2): PMID 25724174
- TLR4 (toll like receptor 4): PMID 18725520
- TLR8 (toll like receptor 8): PMID 25724174
- TNFSF9 (TNF superfamily member 9): PMID 25724174
- TPSAB1 (tryptase alpha/beta 1): PMID 25724174
- TXN (thioredoxin): PMID 25724174
- TXNRD1 (thioredoxin reductase 1): PMID 25724174
- UGT1A1 (UDP glucuronosyltransferase family 1 member A1): PMID 25724174
- UGT1A6 (UDP glucuronosyltransferase family 1 member A6): PMID 25724174
- VEGFA (vascular endothelial growth factor A): PMID 25724174

Therapeutic target genes (1):
- SOD3 (superoxide dismutase 3): PMID 17392825
